# AURKA (aurora kinase A)

Organism: Homo sapiens
Source: KEA3, ARCHS4.coexp library
Content: genes co-expressed with the kinase across public RNA-seq samples

Co-expressed genes (300):
ABCC6P1, ACCSL, ACTL8, ADAD1, AHCY, ANLN, ARHGAP11A, ARL6IP1, ASPM, ATAD2, AURKB, BCL2L10, BIRC5, BMP15, BOD1, BORA, BTG4, BUB1, BUB1B, BUB3, CBX3, CCNA2, CCNB1, CCNB2, CCNF,
CCT3, CCT4, CCT5, CCT6A, CCT7, CCT8, CCZ1, CDC20, CDC25A, CDC25C, CDC45, CDC6, CDCA2, CDCA3, CDCA4, CDCA5, CDCA8, CDK1, CDK7, CDKN3, CENPA, CENPE, CENPF, CENPI, CENPN,
CENPO, CENPU, CENPW, CEP55, CFAP58, CHAF1A, CHEK1, CIP2A, CKAP2, CKAP2L, CKAP5, CKS1B, CKS2, CSE1L, DARS2, DDIAS, DEK, DEPDC1, DEPDC1B, DEPDC7, DHFR, DIAPH3, DLGAP5, DNAJC9, DNMT1,
DPPA3, DPPA3P2, DPPA5, DSCC1, DSN1, DTL, DTYMK, EBLN1, ECT2, EIF4A3P1, EIF5A, ERCC6L, ESCO2, ESPL1, EXO1, FAM13A, FAM220A, FANCI, FBXO5, FEN1, FIGLA, FOXM1, GAS2L3, GDF9, GEMIN5,
GINS1, GINS2, GMNN, GPR39, GTF2A1L, GTSE1, H1-1, H1-8, H2AX, H2AZ1, HASPIN, HDGF, HJURP, HMGB2, HMGB3, HMMR, HNRNPA1P8, HNRNPAB, HPF1, HSF2BP, HSPD1, HYLS1, IGF2BP3, IGHEP1, ILF2,
INCENP, IPO5, IPO7, IPO8, IQGAP3, IWS1, IZUMO1R, JPT2, KHDC3L, KIF11, KIF14, KIF18A, KIF20A, KIF20B, KIF22, KIF23, KIF2C, KIF4A, KIFC1, KNSTRN, KPNA2, KPNA7, KPNB1, LMNB1, LMNB2,
LRRC59, MAD2L1, MCM10, MCM3, MCM4, MELK, MGME1, MIS18A, MKRN6P, MOS, MTFR2, MYBL2, MZT1, NCAPD2, NCAPD2P1, NCAPD3, NCAPG, NCAPG2, NCAPH, NDC1, NDC80, NEIL3, NEK2, NLRP11, NLRP13,
NLRP4, NLRP9, NOC3L, NPM1, NPM3, NSD2, NUF2, NUP205, NUP37, NUSAP1, OIP5, OOEP, OOSP1, OOSP2, OR1N1, OR8G5, OTX2, PA2G4, PABPN1L, PAICS, PAIP1, PARPBP, PBK, PCNA, PCP4L1,
PHB1, PHF19, PIMREG, PKMYT1, PLEK2, PLK1, PLK4, POC1A, PPIA, PRC1, PROSER1, PSMD2, PTGES3, PTTG1, RACGAP1, RAD21, RAD51AP1, RAD54B, RAN, RBBP7, RBMX2, RCC1, REC114, RFC3, RRM1,
RRM2, RUMY1, RUMY2, RUMY3, RUMY4, SACK1D, SAE1, SAPCD2, SASS6, SGO1, SGO2, SH2D4A, SHCBP1, SKA3, SKP2, SLC6A21P, SMC2, SMC4, SNRPB, SPAG5, SPDL1, SSRP1, STIL, STIP1, SUPT16H,
SUPT20HL2, TACC3, TARS1, TCF19, TCL1A, TECTA, TENT4A, TFDP1, TICRR, TK1, TMPO, TOP2A, TPRXL, TPX2, TRIM77, TRIM77BP, TRIP13, TROAP, TTK, TUBA1B, TUBA1C, TUBB, TUBB4B, TUBB7P, TUBB8,
TUBB8B, TUBB8P10, TUBB8P4, TUBB8P7, TUBB8P8, TUBB8P9, TUBBP5, TUBG1, TYMS, UBE2C, UBE2S, UBE2T, UHRF1, VRK1, WEE2, XPO1, XRCC5, ZAR1, ZAR1L, ZNF215, ZNF840P, ZP2, ZP3, ZP4, ZWINT
